Organism: Danio rerio
Source: Gene Ontology annotations
Aspect: molecular function
Evidence codes: IC inferred by curator; IEA electronic annotation

Genes annotated directly (1):
- p2rx5: enables, IC PMID:18850305; IEA

Genes annotated directly: enables, IEA (4):
p2rx3a, p2rx3b, p2rx4a, p2rx8

Further genes annotated to more specific terms (9):
gpr34b p2ry11 si:dkey-83h2.2 gpr34a p2ry13 p2ry1 p2ry8 ptafr p2ry6

GO term: purinergic nucleotide receptor activity
Combining with a purine nucleotide and transmitting the signal from one side of the membrane to the other to initiate a change in cell activity.
Identifier: GO:0001614
Synonyms: purinoceptor; purinoreceptor
Parent terms: is a nucleotide receptor activity
Child terms with annotated genes: G protein-coupled purinergic nucleotide receptor activity (9)
